NOTCH SIGNALING PATHWAY INHIBITOR MK0752
Homo sapiens, DGIdb

Targets (10):
- NOTCH4 (notch receptor 4): other/unknown; MyCancerGenome
- APH1B (aph-1B gamma-secretase subunit): other/unknown; MyCancerGenome
- NCSTN (nicastrin): other/unknown; MyCancerGenome
- NOTCH2 (notch receptor 2): other/unknown; MyCancerGenome
- PSEN2 (presenilin 2): other/unknown; MyCancerGenome
- PSENEN (presenilin enhancer, gamma-secretase subunit): other/unknown; MyCancerGenome
- NOTCH1 (notch receptor 1): other/unknown; MyCancerGenome
- APH1A (aph-1A gamma-secretase subunit): other/unknown; MyCancerGenome
- NOTCH3 (notch receptor 3): other/unknown; MyCancerGenome
- PSEN1 (presenilin 1): other/unknown; MyCancerGenome
